Small Thalamus MP:0020527
Mus musculus, Enrichr library MGI Mammalian Phenotype Level 4 2024

Set type: genes associated with a phenotype
Resource: http://www.informatics.jax.org/

Genes (14):
Disc1, Foxg1, Cycs, Lrrc4b, Ncoa6, Ncor1, Pax6, Pdzd8, Svbp, Trappc9, Trim67, Zdhhc13, Zfp423, Zic5
